# xenobiotic metabolic process

Organism: Candida albicans SC5314
Source: Gene Ontology annotations
Aspect: biological process
Evidence codes: IMP mutant phenotype

The chemical reactions and pathways involving a xenobiotic compound, a compound foreign to the organism exposed to it. It may be synthesized by another organism (like ampicilin) or it can be a synthetic chemical.

Genes annotated directly (1):
- FUR1 (uracil phosphoribosyltransferase): acts upstream of or within, IMP PMID:15155225

Further genes annotated to more specific terms (3):
POT1 FOX3 POT1-2

Identifier: GO:0006805
Synonyms: xenobiotic metabolism
Parent terms: is a metabolic process; part of cellular response to xenobiotic stimulus
Child terms with annotated genes: xenobiotic catabolic process (3)
